Organism: Homo sapiens
Source: Harmonizome dataset Phosphosite Textmining Biological Term Annotations
Set type: biological term
Association: protein-biological term associations by occurrence of biological term in abstracts of publications describing phosphosite on protein
Measurement: association by text-mining

Genes (64):
- CASP6 (caspase 6)
- H3C1 (H3 clustered histone 1)
- AURKA (aurora kinase A)
- PHLPP1 (PH domain and leucine rich repeat protein phosphatase 1)
- AURKB (aurora kinase B)
- RPS6KB1 (ribosomal protein S6 kinase B1)
- TNIK (TRAF2 and NCK interacting kinase)
- NUAK1 (NUAK family kinase 1)
- LEPR (leptin receptor)
- HRAS (HRas proto-oncogene, GTPase)
- RB1 (RB transcriptional corepressor 1)
- FOXO3 (forkhead box O3)
- SRC (SRC proto-oncogene, non-receptor tyrosine kinase)
- E2F1 (E2F transcription factor 1)
- PXN (paxillin)
- BCAR1 (BCAR1 scaffold protein, Cas family member)
- NCOR1 (nuclear receptor corepressor 1)
- H2AX (H2A.X variant histone)
- CDK2 (cyclin dependent kinase 2)
- DUSP4 (dual specificity phosphatase 4)
- RORA (RAR related orphan receptor A)
- YAP1 (Yes1 associated transcriptional regulator)
- TCF7L2 (transcription factor 7 like 2)
- PPARG (peroxisome proliferator activated receptor gamma)
- PTEN (phosphatase and tensin homolog)
- AKT1 (AKT serine/threonine kinase 1)
- FOXO1 (forkhead box O1)
- PTK2 (protein tyrosine kinase 2)
- MARK3 (microtubule affinity regulating kinase 3)
- TP53 (tumor protein p53)
- STAT3 (signal transducer and activator of transcription 3)
- MAPK3 (mitogen-activated protein kinase 3)
- CEBPB (CCAAT enhancer binding protein beta)
- HSP90AB1 (heat shock protein 90 alpha family class B member 1)
- MYB (MYB proto-oncogene, transcription factor)
- MUTYH (mutY DNA glycosylase)
- PRKCD (protein kinase C delta)
- CHEK1 (checkpoint kinase 1)
- MAPK8 (mitogen-activated protein kinase 8)
- KRT8 (keratin 8)
- FES (FES proto-oncogene, tyrosine kinase)
- MAPK9 (mitogen-activated protein kinase 9)
- EGFR (epidermal growth factor receptor)
- GSK3B (glycogen synthase kinase 3 beta)
- CDCP1 (CUB domain containing protein 1)
- PLCG1 (phospholipase C gamma 1)
- DCC (DCC netrin 1 receptor)
- JUN (Jun proto-oncogene, AP-1 transcription factor subunit)
- CDK1 (cyclin dependent kinase 1)
- PTPN11 (protein tyrosine phosphatase non-receptor type 11)
- LRATD1 (LRAT domain containing 1)
- CTNNB1 (catenin beta 1)
- ENOSF1 (enolase superfamily member 1)
- MCC (MCC regulator of Wnt signaling pathway)
- PRKDC (protein kinase, DNA-activated, catalytic subunit)
- BAD (BCL2 associated agonist of cell death)
- STK38L (serine/threonine kinase 38 like)
- MAPK1 (mitogen-activated protein kinase 1)
- APC (APC regulator of Wnt signaling pathway)
- AQP5 (aquaporin 5)
- PRKCZ (protein kinase C zeta)
- HSPB1 (heat shock protein family B (small) member 1)
- TRIO (trio Rho guanine nucleotide exchange factor)
- CHEK2 (checkpoint kinase 2)

Gene set: colorectal
